MIR447
Arabidopsis thaliana, miEAA, miRBase Family precursor

microRNAs (3):
- ath-MIR447a
- ath-MIR447b
- ath-MIR447c
